H4K20me1 H9
Homo sapiens, Enrichr library Epigenomics Roadmap HM ChIP-seq

Set type: genes marked by a histone modification in a cell type, from ChIP-seq
Resource: http://www.roadmapepigenomics.org/

Genes (872):
HIP1, THG1L, RCCD1, CDC27, TTC9, PAICS, SPPL2A, MFAP4, ST6GALNAC2, TPTEP2-CSNK1E, PMVK, SGSM1, SLC15A3, RCHY1, TMEM43, FLNB, MRPL55, TMEM95, CHURC1-FNTB, BZW2, TUB, NCF4, TIMM13, TCTA, GFI1B,
ERBB4, ACTR5, EXOC7, COA5, WDR43, CLDN4, HSPA5, RAD51D, RBM4, TMEM14C, MIR96, KRT86, NEUROG1, ISL1, NAA20, GALT, NMT1, ATP2A1, PRM2, HK2, EPHA4, L1CAM, AP2B1, NAA50, LIMD1,
LIAS, HTR2C, TBX20, ANK2, SSH1, PIP5K1B, PGD, VAMP3, SH2D5, GOLT1B, MEOX2, CHN2, MRPS12, CEBPZ, MPRIP, NHS, CCDC148, RAP1GAP2, FXYD7, MRPL18, LPCAT4, DLL1, PRF1, HDAC11, PAK4,
PSTPIP2, HCRTR2, ASB16, NCKIPSD, CDKL2, ERGIC3, OGFOD1, SGPP2, KRT78, NDUFA7, TNFSF8, MRPS26, MIR145, NCSTN, ECSIT, PDAP1, ITGB4, TACR1, MOGAT2, ISLR2, ZNRF1, DENND4B, AMOTL2, TMEM14DP, STX4,
ZNF583, PARP1, ARHGAP44, AJUBA, BRAP, TMEM119, PPIL4, UBA1, ADAMTS13, SLC25A3, ADCY5, SLC25A19, BRD1, HMGA2, GADD45B, ANGPT4, ADAM22, PAX5, BORCS8-MEF2B, PRMT7, P4HA3, ZNRF4, SLC25A37, UBN1, SLC44A2,
DHX58, OTP, TMEM14B, NIP7, CMPK2, RBM14, ADAMTS2, TRIAP1, MIR199A1, WNT10B, JTB, CRYBB3, RRP9, SYNCRIP, ORC4, INPP5K, CCDC34, CENPM, RPS6, RAD52, ASB1, RPL36AL, ENHO, SLC16A11, TTBK1,
PAX6, ELMOD3, FSTL1, ESPL1, PTP4A2, MRPS21, ILK, AQP6, ALG2, RPS12, PPP1R1B, GPR75-ASB3, S100PBP, PDCL3, IFITM10, GTF2IRD1, DUOX1, ERLEC1, ASB7, RUNX3, AMPH, NKX2-8, CSF3, NAP1L5, NTSR2,
NUDT21, OLIG1, CHI3L1, MIR1224, ZBED6, PPP1R27, UBA52, TMPPE, ATG2A, SMTN, FAT4, FAT2, CSH2, RHOA, MMACHC, HMGCS1, NEURL2, SEMA3G, CDK12, CORO1C, DDX27, DHX33, MSC, GPR31, RB1CC1,
EVX2, ZNF518B, KDELR2, CSNK1E, MANBA, WLS, LSM4, GATC, PEMT, AASS, DACT1, WDR26, MSMP, DOC2GP, ANKHD1, RECQL, CHP2, ACSL6, PRCP, SNHG7, GH1, SPATA13, ICAM1, NPM2, SFXN3,
TBR1, AMPD2, EAF1, EXOSC4, ANKRD42, SSC5D, CLDN3, JAKMIP1, IL21R, PTGS1, GPR101, ATP6V0E2, MIR141, FMN1, ISCA1, KCTD10, ARHGAP9, LRRC61, MRPL49, NR4A2, ADAMTS14, MAB21L1, MPP1, SRMS, NCBP2L,
RPL15, TBX10, PRLHR, MRM1, GRIK5, ACVR1B, CCL22, RRP8, PKP4, CHCHD4, PCDH8, SAMM50, USP5, STIP1, SLC6A2, TIMM44, RSBN1, OGG1, DGKG, ARGLU1, CCDC78, SNRPA1, TSGA10, TFR2, MRPL40,
STARD7, PCDHAC2, ENTPD6, PSME2, RAD17, PRPF38B, OPCML, GDPD4, SIAH3, ITPRIP, PRELP, SLIT2, MIR183, SLC26A5, ECI1, PRG2, ATP1A2, RAVER1, LIN7C, ERRFI1, MIR22, RBM15, PEX11B, RETSAT, CLN5,
TRIT1, UBR3, GIMAP5, DUOXA1, HADHA, SLC7A3, MNT, SEC24D, GYS1, PDZD7, CWC25, TMEM198B, STUB1, DALRD3, DIDO1, AS3MT, PLD3, MTHFD2, TRIM11, SLC2A3, FAM149A, METTL1, USH1C, POU2F3, JAK2,
LYPLA2, GHSR, TRIP6, GAD1, FAAH, KCTD17, FEV, ANKMY2, PELP1, TTYH1, MARK1, EFTUD2, NODAL, SLC45A4, DNAJC5, CYB5A, MIRLET7B, LNPEP, FYCO1, SNX16, ARPP19, ACADVL, ANKRD13A, SEC11A, TREML2,
MCM3AP, CA4, PARP16, ZBTB43, RNF19B, ERCC4, ORC6, BST2, PPP1CA, NUP188, LY6E, PRDX6, RBL2, RPS23, PSMC3, CBS, CDK19, ANKHD1-EIF4EBP3, OTOF, MUC1, REM2, SLFN13, CALY, SARM1, KLHL26,
IP6K3, DVL2, MGAT2, PHC1, PDLIM1, EXOC8, SNORD35B, RRP36, CDCA3, CYB5D1, G3BP1, ANKRD23, COG8, ULK2, RPL9, PRPF31, CRIM1, CAPN5, TATDN2, KCNQ2, GPRC5B, ZNF683, FAM120A, DCLRE1C, FIS1,
CCT3, GMNN, TMTC2, ARSA, HOTAIRM1, TTC17, KANSL2, WNT5A, ADAM33, DCAF17, CNN1, TAL1, LRBA, RARG, DDX1, RNFT2, HNRNPH1, RAB11A, CDA, WDR77, SYNGR3, FNTB, F2RL1, MIR433, SUMO1,
PFDN2, SAE1, SYTL1, KSR2, TMEM147, ANAPC16, RGS6, ADAMTSL5, HOXC4, MSH2, TMX2, RNF187, KCNV1, GATA2, S100A1, TIMM17A, ATF4, TMEM60, MBD5, AGL, RNF26, PPAT, PTDSS1, NCDN, YIF1B,
CS, IPO4, JMJD1C, CCL1, CADM4, SDCCAG8, AHSA1, DEGS2, TBCC, ESX1, SNRPF, VSX2, OPA1, POLD1, UQCR10, UTP18, SPAG7, HTR5A, CLEC2L, KIF3A, ZNF394, PHYHIP, GP1BB, RAB37, CNOT4,
RYR2, IGFBP2, CHST5, CHEK1, TMEM160, CSHL1, MYO7A, FLT1, NUP205, MIRLET7A3, PLIN2, FGF1, GLTPD2, SHANK1, ATF5, SHH, FAM120B, RASD2, CCDC17, ETFB, MED25, SCAMP3, HMGA1, NRP1, DDX19B,
CAND1, HES7, AMIGO3, MIER2, BMX, DPM1, DBX1, RBM14-RBM4, SEC61B, DDIT3, RPS5, CD300C, HOXA11, SMG7, UTP3, UCK1, ARL6IP1, PRR14, ZNF740, TFPT, MAPK1IP1L, PPP3CA, KATNB1, SENP2, MRPL43,
SNX1, ZNF471, RASGRF1, GLYR1, MAD2L1BP, B4GALT1, ASB3, UBE2QL1, SLC2A14, CILP2, ZNF260, SLFN11, DPYSL3, TMEM200C, RPS3A, TMEM14EP, HOXC6, RGP1, PRDX2, GPR135, SYCE1L, PRKCH, OCA2, SMARCC1, GOLIM4,
CHST6, POLR2F, ZNF880, LMNA, LIPT1, MED19, MIR33A, CEP170, GPR162, HADHB, APOC4, GTPBP2, CRMP1, YIF1A, LRFN3, MIR30C1, ZNF831, FREM1, ARK2C, SNAP25, CSH1, BBIP1, OLIG3, NKX6-3, CAPN10,
KIAA2013, USO1, DCAF6, NPR3, OMP, ANKRD12, SP8, ASPSCR1, PIM2, RNF34, CNTFR, CNTD1, PNPLA6, STARD3, PRRT2, THAP3, ZNF436, SCGB1C2, TMEM127, NME3, SUGP1, TWF2, SNORA64, SCN4A, SPIN1,
ANKIB1, UBC, MOCS3, MIRLET7E, VPS35, SHC4, AVP, KY, NIT1, CHCHD5, MDGA2, ARFGAP2, ANXA6, ARRB1, CGREF1, TAF6L, PPP1R12A, PLEKHD1, DKK1, PRKCD, MIR149, ZFR, PAF1, ZNF696, RAD54L,
THOC6, RDH5, MAPKAPK5, TNIP2, ZBTB7C, SDF2L1, HR, SLC35H1, MAP2K7, TCP1, NKIRAS1, EML4, RPL8, SEC63, GALR2, DLX5, DERL1, GPR35, LRRC4, BTBD1, ACTR1A, CORO6, MTF1, NR4A3, FBXW11,
RPS28, TMEM204, PACSIN2, ATAD2B, CCL2, TMEM234, MEF2B, IER5, ANKLE2, TP53BP1, FEM1B, CRISPLD2, ZNF346, COL2A1, LDHA, KCNK1, SH3TC1, TFRC, DPP3, AXL, MAP1S, POLR1B, NECAP1, WASF1, TRIM62,
MIR135A1, IFITM5, DNAAF2, UBFD1, RPL36A, EARS2, KIAA0319L, PLA2G4F, GH2, GALR3, C1QTNF4, BCL2L12, ACCS, SCN3B, MLLT3, SPACA3, RFFL, ANKRD2, XKR8, KISS1, CPT1C, SLC39A6, DUOXA2, POLR2E, SLFNL1,
DNAJC14, ADRA1A, MXI1, BARHL1, HOXB2, NRN1L, DNAAF19, NKX2-3, IDH3G, DCUN1D4, CPNE6, NOP14, CDH3, MCFD2, TMEM121, ORAI2, DMRT2, SCAF4, SPATA24, BTG2, PROM2, INPP4A, FDPS, SULT1C2, VWA5B1,
PLCXD3, CLDN9, SPHKAP, ARPC2, GLB1, SYF2, NXNL2, MIR125A, ACD, MIR877, RUVBL2, SLC35E1, METTL6, LRRC8D, SARS2, EIF3I, EIF3K, RMI1, ALOX5, HEATR6, ZIC4, EPPK1, UPB1, ST6GALNAC4, LRIG1,
UBE3B, FXN, ZNF296, FBXO42, VPS37B, NKX2-6, HOXC5, CCT5, ASMT, TUBB4A, ARPC3, TMEM86B, TMEM9, MIR182, PCOLCE, GDPD3, CCNO, PITPNM2, CLSTN3, GGN, SLC6A5, HSPB7, CREM, KLK4, ATP6V1B1,
RAB7A, MIR9-2HG, NLGN2, MOCOS, PSMD3, MIR431, CSAD, VSIG8, NAT10, DPP8, MYO9B, REEP4, PRLH, ARHGAP12, SCGB1C1, LUZP1, DCAKD, RPLP1, HTT, PABPC1L, KRIT1, MFSD2A, DDX47, NCBP2, DHRS1,
FARSA, KIF12, MALL, TOX2, RASA1, GIPC1, TTLL3, PI4KA, DBP, MLF1, BTG1, NELL1, GRK4, DEF6, GIGYF2, SYT12, TRHDE, MIR124-2, TBCB, LHX5, SHARPIN, PCGF1, SNIP1, FBXO32, LGI3,
CDC40, ACAD10, DOK3, MEAF6, MDFI, CTNND2, PLCH2, SLC7A6OS, CACNG7, HOXA1, TMEM208, PITPNB, SHOC2, ROMO1, NEK9, DNAJB9, VAMP2, DNHD1, SAXO4, TCTN3, MAU2, UNC50, HNRNPK, HIRA, SHANK2,
HGFAC, SUPT16H, ELP2, BTBD9, TSSK2, LIN28A, CEP70, GSN, PAQR5, NRIP3, SACK1C, NFS1, USP19, ASB13, DEDD, SRSF1, MIR99B, WNT8A, GPR139, CNPY1, TOP1MT, BTBD19
